Organism: Homo sapiens
Source: Human Phenotype Ontology gene annotations

Genes with this phenotype in their diseases (2):
- TG (thyroglobulin): thyroid dyshormonogenesis 3 (OMIM:274700)
- THRA (thyroid hormone receptor alpha): congenital nongoitrous hypothyroidism 6 (OMIM:614450)

Phenotype: Increased T3/T4 ratio
A ratio of serum triiodothyronine (T3) to thyroxine (T4) in the blood that is higher than normal.
Identifier: HP:0012559
Parent terms: is a Abnormal T3/T4 ratio
